Organism: Mus musculus
Source: TFLink, small-scale evidence

Targets (5):
- Pax5 (paired box 5): inferred by curator [TRRUST]; PMID 29087512, 11124114
- Elf1 (E74 like ETS transcription factor 1): inferred by curator [TRRUST]; PMID 9056772, 29087512
- Gbx2 (gastrulation brain homeobox 2): inferred by curator [TRRUST]; PMID 29087512, 17166916
- Wnt7a (WNT family member 7A): inferred by curator [TRRUST]; PMID 9199358, 9362463, 29087512
- Efna2 (ephrin A2): inferred by curator [TRRUST]; PMID 9056772, 29087512

Transcription factor: En1 (engrailed 1)
